# Widow'S Peak

Organism: Homo sapiens
Source: Harmonizome dataset DisGeNET Gene-Disease Associations
Set type: disease
Association: gene-disease associations curated from genetic association studies
Measurement: genetic association by data aggregation from genome-wide association and other genetic association studies

Frontal hairline with bilateral arcs to a low point in the midline of the forehead. (Human Phenotype Ontology, HP_0000349)

Genes (9):
ALX1 ALX3 EFNB1 FGD1 LRP2 MID1 SLC35C1 SPECC1L TWIST1

Link: https://www.disgenet.org/browser/0/1/0/C1853486
